Disease: hereditary lymphedema IA
Species: Homo sapiens
Database: Rat Genome Database disease ontology annotations
Description: A hereditary lymphedema characterized by autosomal dominant inheritance that has material basis in mutation in the FLT4 gene on chromosome 5q35.
Identifier: DOID:0070210
Synonyms: early-onset primary congenital lymphedema; hereditary lymphedema type I; LMPH1A; LMPHM1; LYMPHATIC MALFORMATION 1; MILROY DISEASE LYMPHEDEMA
Parent terms: is a hereditary lymphedema; is a autosomal dominant disease
Evidence codes: IAGP association of genotype and phenotype

Genes annotated directly (9):
- COL5A1 (collagen type V alpha 1 chain): IAGP from ClinVar PMID:25741868
- CREBBP (CREB binding lysine acetyltransferase): IAGP from ClinVar; IAGP from ClinVar PMID:25741868
- EPHB4 (EPH receptor B4): IAGP from ClinVar PMID:25741868
- FLT4 (fms related receptor tyrosine kinase 4): IAGP from ClinVar; IAGP from OMIM; IAGP from ClinVar PMID:10835628; 4 more
- GHSR (growth hormone secretagogue receptor): IAGP from ClinVar PMID:14715843
- GJA1 (gap junction protein alpha 1): IAGP from ClinVar PMID:25741868
- NF1 (neurofibromin 1): IAGP from ClinVar PMID:16944272
- SENP7 (SUMO specific peptidase 7): IAGP from ClinVar
- SOS1 (SOS Ras/Rac guanine nucleotide exchange factor 1): IAGP from ClinVar PMID:16267129
